# GRACILE syndrome

Organism: Mus musculus
Source: Alliance of Genome Resources disease annotations
Evidence codes: IEA electronic annotation; TAS traceable author statement

A mitochondrial disorder characterized by fetal growth restriction, aminoaciduria, cholestasis, iron overload, lactocidosis, and early death that has material basis in homozygous or compound heterozygous mutation in the BCS1L gene on chromosome 2q35.

Associated genes (1):
- Bcs1l (BCS1 homolog, ubiquinol-cytochrome c reductase complex chaperone): implicated via orthology, IEA based on BCS1 (Sce), BCS1L (Hsa) | implicated, TAS (Bcs1l<tm1.1Levp>) PMID:21274865

Identifier: DOID:0111455
Synonyms: Fellman disease; Fellman syndrome; Finnish lactic acidosis with hepatic hemosiderosis; Finnish Lethal Neonatal Metabolic Syndrome; FLNMS; growth delay-aminoaciduria-cholestasis-iron overload-lactic acidosis-early death syndrome
Parent terms: is a autosomal recessive disease; is a hemosiderosis; is a cholestasis; is a syndrome; is a lactic acidosis; is a mitochondrial metabolism disease; is a Renal Aminoacidurias; is a Fetal Growth Retardation
